MP_ABNORMAL_CIRCULATING_UREA_LEVEL
Mus musculus, MSigDB 2026.2.Mm, Mammalian Phenotype Ontology

any anomaly in the blood of the amount or concentration of urea (carbonyl group with two C-bound amine groups)

Exact source: MP:0014809

Members (400):
Fas, Arv1, Ank1, Daam1, Sclt1, Tatdn3, Gckr, Mib2, Stk39, Cttnbp2nl, Sgsh, Lmod3, Tmprss15, Atf2, Clcnkb, Chchd10, Mep1b, Acss2, Ermn, Nanos2, Cblif, Il10ra, Elmod1, Gria1, Invs,
Sptb, Hgsnat, Grhl3, Rnf180, Ier5l, Il1r1, Slc16a4, Ppia, S2bpcox16, Arhgdia, Agtr1a, Krt32, Ywhab, Abcg2, Phb1, Tmem86a, Nt5dc2, Vsig8, Glis2, Gnao1, Ift80, Zbtb20, Htr3a, Gpc4, Fam117b,
App, Ace, Sec24a, Sms, Peak1, Tagap1, Tbr1, Lep, Dscc1, Ikzf3, Cav1, Cops7a, Dnase1, Ltbp1, Ism1, Ubap2, Uchl1, Hnrnpd, Rsad1, Sptssb, Pthlh, Mtarc1, Trp73, Mep1a, Tardbp,
Tns2, Hadha, Pkig, Aqp11, Trip13, Slc3a1, Dlg5, Htr4, Gm2a, Slc25a4, Myo1e, Ncald, Adcy6, Actn4, Fgf23, Gmppa, Synrg, Mapkbp1, Nfic, Tomt, Ppp6c, Ubl7, Cul9, Prkra, Col4a3,
Kmt2e, Lypd6b, Usp1, Cab39, Fastk, Ar, Kics2, Rtn3, Colec11, Ppp2r5c, Pbx3, Sinhcaf, Cyp17a1, Dop1b, Dmp1, Snx3, Tulp3, Cbx6, Upk2, Rab36, Pou2af3, Cth, Pla2g7, Dlgap4, Cldn11,
Cd2ap, Thra, Neu2, Cxcr3, Cyba, Ap1s2, Scarf1, Vdr, Man2a1, Mpv17, Fbln7, Wdr81, Usp21, Bcl2, Dgkh, Gcnt2, Ccr1, Cyp7a1, Nrxn2, Xdh, Tmem218, Col4a1, Lyn, Mgmt, Tedc1,
Cnbp, Bhlhe40, Ptgis, Slc6a6, Syk, Nek1, Col4a5, Dph6, Col1a2, Wiz, Dock2, Pip4k2c, Syt17, Tiparp, Stx7, Lin7c, Bag3, Atp5mg, Upk3a, Magi2, Me2, Bbs4, Pde7b, Zfp950, Cldn2,
Ppt2, Casc3, Syt4, Pycr2, Trabd2b, Uox, Hspa4l, Zfp644, Rapgef3, Arl8b, Slc6a20b, Txnip, Zscan10, Ghr, Cenpo, Eya1, Naalad2, Fbxo10, Bcr, mt-Tl1, Sult1c1, Vsig4, Sirpa, Pdcd6ip, Cr1l,
Gpr176, Hddc2, Pak1, Atp6v0a4, Gnb2, Fgf20, Camsap3, Angptl1, Bdkrb2, Liat1, Pkd1, Tars3, Tbl1xr1, Timm8a1, Galnt11, Samd3, Stx6, Tmem72, Fbxw8, Deup1, Axin2, Zdhhc13, Abcc5, Hap1, Pdpr,
Micos13, Fads6, Acbd5, Rev3l, Ptgs2, Fam171a1, Ddr2, Lama5, Dnase1l2, Serpine1, Slc25a1, Macrod2, Aqp3, Arid5b, Kiss1r, Bmal1, Scube3, Slc4a1, Slc14a1, Nos3, Slc47a1, Ubr1, Pik3c2a, Pttg1ip, Pmm2,
Umod, Spink12, Ehhadh, Fam110b, 4931429L15Rik, Slc7a2, Evc2, Chd7, Nup155, Dusp1, Lrba, Lepr, Mtor, Asah1, Nol9, D7Ertd443e, Cgnl1, Id2, Bicc1, Il2ra, Senp1, Camk1d, Nmur1, Mettl5, Wnt11,
Pkd2l2, Hmox1, Enc1, Atp13a3, Lypd3, Xylt2, Psg25, Bcl2l11, Ren1, Kctd15, Sqstm1, Ints9, Sdc4, Kcnq3, Pdzd8, Smad3, Ndrg4, Wwtr1, Cd209a, Aif1, Tram1, Stk32c, Nexmif, Aprt, Cyp19a1,
Pck1, Kctd1, Mocos, Atp8a1, Ppp3ca, C1ql3, Aqp2, Nphp3, Gstcd, Dcaf8, Itch, Tnxb, Sod2, Adss2, C1galt1, Siglech, C1qa, Rnf187, Kif1b, Pou3f3, P3h1, Ehmt1, Cd44, Stx11, Ccdc92,
Pkd2, Nudcd3, Tnfaip1, Sik3, Rrm2b, Lsm8, Slc38a3, Bicral, Gcgr, Pilra, Rhou, Sord, Hipk4, Bhmt, Pde1a, Atp5mk, Crybg1, Cldn7, Scaper, Lat, Wwox, Acox3, Vegfa, Cyp4b1, Pla2g6,
Kcnd3, Pcmt1, Psat1, Pwwp3a, Egfr, Cd1d1, Pfkfb2, Serpina3k, Gimap6, Scarb2, Nphs2, Tspoap1, Myo7a, Col4a4, Duoxa2, Adipor1, Neil2, Slco2b1, Slc26a3, Tfap2b, Wdr83, Ube2j2, Ficd, Slc12a1, Lonrf2,
Mmut, Sgpl1, Lactb, Baz2a, Cfh, Slc14a2, Retreg3, Camkmt, Edn2, Cldn13, Apbb1ip, Cys1, Cfap61, Cdkn2aip, C3, Spp1, Dyrk1b, Gne, Fam72a, Myl12b, Stxbp4, Spsb2, Dnah5, Cimip2b, Fan1
